Organism: Candidozyma auris
Source: Gene Ontology annotations
Aspect: biological process
Evidence codes: IEA electronic annotation

Genes annotated directly (2):
- B9J08_000800: acts upstream of or within, IEA
- B9J08_004225: acts upstream of or within, IEA

GO term: 'de novo' AMP biosynthetic process
The chemical reactions and pathways resulting in the formation of adenosine monophosphate (AMP) from inosine 5'-monophosphate (IMP).
Identifier: GO:0044208
Parent terms: is a AMP biosynthetic process
